Organism: Homo sapiens
Source: miEAA, miRPathDB GO Cellular component mature

microRNAs (7):
- hsa-miR-493-5p
- hsa-miR-7704
- hsa-miR-6867-5p
- hsa-miR-744-5p
- hsa-miR-574-5p
- hsa-miR-9-5p
- hsa-miR-451a

microRNA set: neuronal cell body
